Somatic cell, Testis
Homo sapiens, CellMarker 2.0

Cell Ontology: CL:0002371
Papers: Reconstitution of prospermatogonial specification in vitro from human induced pluripotent stem cell. Nature communications 2020 (PMID 33168808) | Coronavirus disease-20 and fertility: viral host entry protein expression in male and female reproductive tissues. Fertility and sterility 2020 (PMID 32622411)
Tissue: Testis
Condition: normal

Marker genes (6):
- HSD3B1 (hydroxy-delta-5-steroid dehydrogenase, 3 beta- and steroid delta-isomerase 1): experiment (PMID 33168808)
- VIM (vimentin): experiment (PMID 32622411)
- ACTA2 (actin alpha 2, smooth muscle): experiment (PMID 33168808)
- SOX9 (SRY-box transcription factor 9): experiment (PMID 33168808)
- NR2F2 (nuclear receptor subfamily 2 group F member 2): experiment (PMID 33168808)
- PECAM1 (platelet and endothelial cell adhesion molecule 1): reported as CD31; experiment (PMID 33168808)
